# Growth Hormone Insensitivity with Immune Dysregulation

Organism: Homo sapiens
Source: Rat Genome Database disease ontology annotations
Evidence codes: IAGP association of genotype and phenotype

Genes annotated directly (1):
- STAT5B (signal transducer and activator of transcription 5B): IAGP from ClinVar PMID:25741868

Further genes annotated to more specific terms (1):
ERCC6L2

Identifier: DOID:9000309
Synonyms: growth hormone insensitivity syndrome with immune dysregulation
Parent terms: is a syndrome; is a immune system disease; is a Dwarfism
Child terms with annotated genes: growth hormone insensitivity syndrome with immune dysregulation 1 (2); growth hormone insensitivity syndrome with immune dysregulation 2 (1)
